Organism: Rattus norvegicus
Source: Alliance of Genome Resources disease annotations
Evidence codes: IEA electronic annotation

Associated genes (1):
- Opa1 (OPA1, mitochondrial dynamin like GTPase): implicated via orthology, IEA based on MGM1 (Sce); IEA based on OPA1 (Hsa)

Disease: mitochondrial DNA depletion syndrome 14
A mitochondrial DNA depletion syndrome that is characterized by severe lethal infantile mitochondrial encephalomyopathy and hypertrophic cardiomyopathy, with hypotonia and peripheral hypertonia with opisthotonic posturing, as well as feeding difficulties and profound neurodevelopmental delay, and has material basis in homozygous mutation in the OPA1 mitochondrial dynamin like GTPase gene on chromosome 3q29.
Identifier: DOID:0080336
Synonyms: mitochondrial DNA depletion syndrome 14 (cardioencephalomyopathic type); mitochondrial DNA depletion syndrome 14 (encephalocardiomyopathic type); MTDPS14
Parent terms: is a mitochondrial DNA depletion syndrome; is a mitochondrial myopathy; is a mitochondrial encephalomyopathy
